Relations of Homo sapiens TTC8 in MSigDB transcription factor motif sets, through Pathway Commons

TTC8 has its expression controlled by LEF1; MIF.